ZG-10
Homo sapiens, Harmonizome dataset LINCS KinomeScan Kinase Inhibitor Targets

Set type: small molecule
Association: kinase-small molecule associations by percent inhibition of kinase by small molecule
Measurement: chemical bioactivity

Genes (26):
- IRAK1 (interleukin 1 receptor associated kinase 1)
- NEK2 (NIMA related kinase 2)
- STK16 (serine/threonine kinase 16)
- CLK2 (CDC like kinase 2)
- NEK5 (NIMA related kinase 5)
- CLK4 (CDC like kinase 4)
- HIPK2 (homeodomain interacting protein kinase 2)
- NEK6 (NIMA related kinase 6)
- CDK7 (cyclin dependent kinase 7)
- GAK (cyclin G associated kinase)
- EPHB6 (EPH receptor B6)
- HIPK3 (homeodomain interacting protein kinase 3)
- CLK1 (CDC like kinase 1)
- AAK1 (AP2 associated kinase 1)
- CSNK2A2 (casein kinase 2 alpha 2)
- AURKC (aurora kinase C)
- HIPK1 (homeodomain interacting protein kinase 1)
- STK17A (serine/threonine kinase 17a)
- IRAK3 (interleukin 1 receptor associated kinase 3)
- MKNK2 (MAPK interacting serine/threonine kinase 2)
- ANKK1 (ankyrin repeat and kinase domain containing 1)
- HIPK4 (homeodomain interacting protein kinase 4)
- MAP4K2 (mitogen-activated protein kinase kinase kinase kinase 2)
- RIOK2 (RIO kinase 2)
- NEK7 (NIMA related kinase 7)
- RIOK1 (RIO kinase 1)
